Organism: Schizosaccharomyces pombe
Source: PomBase single-locus phenotype annotations

Genes whose perturbation gives this phenotype (3):
- imp1 (importin alpha family nuclear import signal receptor adaptor Imp1): imp1delta (deletion, microscopy) PMID:15937127
- pap1 (DNA-binding transcription factor, oxidative stress-responsive Pap1/Caf3): pap1-C532T (amino_acid_mutation, Not assayed or wild type, microscopy) PMID:23525001; pap1-C278A (amino_acid_mutation, Not assayed or wild type, microscopy) PMID:23525001; pap1-C501A (amino_acid_mutation, Not assayed or wild type, microscopy) PMID:23525001; 1 more
- tpx1 (thioredoxin peroxidase Tpx1): tpx1delta (deletion, microscopy) PMID:24268782

Phenotype: abolished protein localization to nucleus during cellular response to hydrogen peroxide
A cell phenotype observed in the vegetative growth phase of the life cycle in which the localization of a protein to the nucleus is abolished during a cellular response to hydrogen peroxide.
Identifier: FYPO:0004835
Synonyms: abolished protein localisation to nucleus during cellular response to hydrogen peroxide; abolished protein localization to nucleus during cellular response to H2O2; abolished protein localization to nucleus during cellular response to hydrogen peroxide during vegetative growth; protein localization to nucleus abolished during cellular response to hydrogen peroxide
Parent terms: is a abolished protein localization to nucleus during vegetative growth
